Influenza A virus (A/Leningrad/134/1957(H2N2)): curated Gene Ontology annotations
Source: UniProt-GOA
Evidence codes: ISS sequence or structural similarity

host cell cytoplasm (cellular component, GO:0030430)
- PA (Protein PA-X): located in, ISS

host cell nucleus (cellular component, GO:0042025)
- PA: located in, ISS
